GO term: heat shock protein binding
Species: Candida albicans SC5314
Database: Gene Ontology annotations
Description: Binding to a heat shock protein, a protein synthesized or activated in response to heat shock.
Identifier: GO:0031072
Parent terms: is a protein binding
Child terms with annotated genes: Hsp70 protein binding (7); Hsp90 protein binding (5)
Aspect: molecular function
Evidence codes: IBA biological aspect of ancestor; IEA electronic annotation

Genes annotated directly (1):
- CDC37 (Cdc37p): enables, IEA; IBA

Genes annotated directly: enables, IEA (5):
CAALFM_C500350CA, CAALFM_C601460CA, CAALFM_CR08420WA, MDJ1, YDJ1

Genes annotated directly: enables, IBA (9):
CCJ1 HSP70 KAR2 LHS1 SSA2 SSB1 SSC1 SSQ1 SSZ1

Further genes annotated to more specific terms (7):
CAALFM_C203420CA, ZUO1, SBA1, HLJ1, CAALFM_C700210CA, CNS1, STI1
